Atrophy of testis
Homo sapiens, Enrichr library DisGeNET

Set type: genes associated with a disease
Resource: https://www.disgenet.org

Genes (19):
- ADH1B (alcohol dehydrogenase 1B (class I), beta polypeptide)
- ADH4 (alcohol dehydrogenase 4 (class II), pi polypeptide)
- AKR1A1 (aldo-keto reductase family 1 member A1)
- ALDH2 (aldehyde dehydrogenase 2 family member)
- ANOS1 (anosmin 1)
- AR (androgen receptor)
- DMPK (DM1 protein kinase)
- E2F1 (E2F transcription factor 1)
- FSHB (follicle stimulating hormone subunit beta)
- HFE (homeostatic iron regulator)
- HIP1 (huntingtin interacting protein 1)
- HPRT1 (hypoxanthine phosphoribosyltransferase 1)
- INPP5B (inositol polyphosphate-5-phosphatase B)
- LDLR (low density lipoprotein receptor)
- NABP2 (nucleic acid binding protein 2)
- NHP2 (NHP2 ribonucleoprotein)
- POLG (DNA polymerase gamma, catalytic subunit)
- SPSB1 (splA/ryanodine receptor domain and SOCS box containing 1)
- WFS1 (wolframin ER transmembrane glycoprotein)
